Organism: Homo sapiens
Source: miEAA, NPInter mature

microRNAs (1):
- hsa-miR-106a-3p

microRNA set: RP1-187N21.2
